# cellular response to iron ion

Organism: Homo sapiens
Source: Gene Ontology annotations
Aspect: biological process
Evidence codes: IDA direct assay; IEA electronic annotation; IGI genetic interaction; ISS sequence or structural similarity

Any process that results in a change in state or activity of a cell (in terms of movement, secretion, enzyme production, gene expression, etc.) as a result of an iron ion stimulus.

Genes annotated directly (7):
- TFAP2A (transcription factor AP-2 alpha): involved in, IDA PMID:20808827
- TFR2 (transferrin receptor 2): involved in, IGI with TF, UniProtKB:Q07891 PMID:18353247
- B2M (beta-2-microglobulin): involved in, IGI with TF, UniProtKB:Q07891, HFE, TFR2 PMID:18353247
- SLC25A39 (solute carrier family 25 member 39): involved in, IDA PMID:37917749; IDA PMID:38157846
- HFE (homeostatic iron regulator): involved in, IGI with TF, B2M, UniProtKB:Q07891, TFR2 PMID:18353247
- TF (transferrin): involved in, IGI with UniProtKB:Q07891, TFR2 PMID:18353247
- BMP6 (bone morphogenetic protein 6): involved in, ISS (occurs in hepatocyte; occurs in pancreatic acinar cell; occurs in heart; occurs in renal convoluted tubule); IEA

Further genes annotated to more specific terms (1):
CCNB1

Identifier: GO:0071281
Synonyms: cellular response to iron
Parent terms: is a response to iron ion; is a cellular response to metal ion
Child terms with annotated genes: cellular response to iron(III) ion (1)
